# MP_DECREASED_IMMUNOGLOBULIN_LEVEL

Organism: Mus musculus
Source: MSigDB 2026.2.Mm, Mammalian Phenotype Ontology

less than normal immunoglobulin level

Members (306):
Rela, Hr, Tnfsf15, Dock2, Akap13, Lmbr1l, Tnfaip8l2, Fyn, Polq, Cd83, Rif1, H2-Ab1, Zfp574, Ccr6, Lilrb4a, Pitx3, Fasl, Trp53bp1, Smc6, Bcl6, Hax1, Crlf2, Clec4e, Pla2g10, Hrh1,
Mmp9, Il21, Npy1r, Dusp22, Prkcq, Ltbr, Tlr7, Cd59a, Icos, Mavs, Grhl3, Fcmr, Ifngr1, Blnk, Mtor, Traf5, Cd4, Arhgef4, Il13ra1, Ltb4r1, F2rl1, Arhgef1, Ikzf3, Nfat5, Tnfrsf9,
Mybl1, Map4k3, Galnt1, Tnfrsf1a, Cdh17, Cyp7b1, Fnip1, Dhrs4, Metrnl, Nfkb2, Ighm, Lair1, Tnfrsf13c, Bst1, Stat6, Atm, Nfkbia, Cd209a, Lig4, Syk, Ptgs2, Sytl1, Ccdc171, Sh2d3c, Nod2,
Icosl, Tnf, Vav1, Il4ra, Ggta1, Nfkbid, Cd36, Fcer1g, Pik3cg, Spib, Rasgrp3, Tnfsf13, Rac2, Il25, Rasgrp1, Mlh1, Cd84, Atp11c, Rsad2, Zfp760, Ticam1, Rftn1, Birc3, Cd22, Tlr1,
Vav2, Nipal3, Cxcl9, Prkd2, Cd28, Rag2, Myd88, Fcgrt, Cxcl10, Rnf8, St6galnac2, Il21r, Ighd, Sppl2a, Il13, Nedd4, Ctss, Mark2, Cd40, Tnfsf13b, Rnf168, Cd86, Foxn1, Siglecg, Xrcc6,
Itpkb, Ptprc, Ighg1, Cr2, Cd40lg, Il23a, Ifnar2, Map3k8, Msh6, Pomt1, Jchain, Parp14, Ruvbl2, Sh2d1a, Skap2, Nfkb1, Batf, Adgrg3, Cyld, Klra8, Il5, Sharpin, Il6, Rorc, Cd207,
Lpxn, Elmo1, Ly86, Cd6, Il15, Card11, Ebf1, Prkdc, H2ax, Pax5, Ptpn6, Diaph1, Ung, B2m, Cd19, Ripk2, Pvr, Pou2af1, Il17rb, Gcnt3, Hmgn5, Fas, Dbnl, Cd79a, Gimap1,
Ikzf1, C3ar1, Id3, Siglec1, Traf3, Cd37, Rel, Il5ra, Hdac6, Hrh4, Trip10, Chrnb2, Nup98, Mir155, Bmi1, Itfg2, Dapp1, Xbp1, Niban3, Tradd, Il1rl1, Pttg1, Sash3, Ecm1, Lyn,
Il4, Il1r1, Gon4l, Zap70, Fcer2a, Hoxc4, Prkcb, Lck, Blm, Ltb, Msh2, Spns2, Pik3cd, Btk, Irf2, Zfp318, Ercc6l2, Il17a, Madcam1, Fli1, Ccr10, Atf3, Pik3ap1, Arid3a, Dock8,
Tnfrsf13b, Cd274, Dok1, Il2rg, Zeb1, Sdc1, Stk4, Tirap, Rragc, Dck, Rbm4, Chrna4, Bach2, Igha, Jak3, Chi3l1, Usp12, Pigr, Nfil3, Ptgdr2, Irf4, Rxfp2, Tarm1, Il33, Mtmr4,
Tlr8, Cd81, Rfx5, Ccl28, Ccr4, Clec4d, Gimap5, Chrna7, Plcg2, Nlrp10, Tyk2, Lta, Vipr2, Rcc1l, Cd74, Cd180, Glt8d2, Retnlb, Nfatc1, Bcl10, Tg, Dll1, Il6st, Rcan1, Sh3bp2,
Slfn2, Ciita, Map3k14, Igll1, Ighe, Fpr2, Bmal1, Plpp6, Pdcd1lg2, Son, Ighg2c, Bcl3, Avpr1a, Ifng, Mbl1, Nhej1, Aicda, Rag1, Hells, Itgb2, Dusp4, Cd79b, Psmb10, Dclre1c, Ccr7,
Cd1d1, Tlr2, Pou2f2, Sfn, Swap70, Malt1

Exact source: MP:0002460
